# histone H2A ubiquitination (GO:0033522)

Organism: Mus musculus
Source: miEAA, GO Annotations indirect mature

microRNAs (1):
- mmu-miR-7b-5p
